# phosphatidylserine transfer activity

Organism: Saccharomyces cerevisiae S288C
Source: Gene Ontology annotations
Aspect: molecular function
Evidence codes: IDA direct assay

Removes phosphatidylserine from the outer leaflet of a donor membrane, transports it through the aqueous phase while protected in a hydrophobic pocket, and brings it to the outer leaflet of an acceptor membrane.

Genes annotated directly (1):
- OSH7 (oxysterol-binding protein related protein OSH7): enables, IDA (part of intermembrane phospholipid transfer; occurs in endoplasmic reticulum-plasma membrane contact site; has input 3-sn-phosphatidyl-L-serine(1-); has output 3-sn-phosphatidyl-L-serine(1-)) PMID:23934110

Further genes annotated to more specific terms (1):
OSH6

Identifier: GO:0140343
Parent terms: is a phospholipid transfer activity
Child terms with annotated genes: phosphatidylserine-phosphatidylinositol-4-phosphate exchange activity (2)
